ovarian cystadenocarcinoma
Homo sapiens, Harmonizome dataset DISEASES Text-mining Gene-Disease Association Evidence Scores

Set type: disease
Association: gene-disease associations from automated text-mining of biomedical literature
Measurement: association by text-mining

Genes (58):
- ZNF217 (zinc finger protein 217)
- LMX1A (LIM homeobox transcription factor 1 alpha)
- UBE4A (ubiquitination factor E4A)
- USP2 (ubiquitin specific peptidase 2)
- PNPT1 (polyribonucleotide nucleotidyltransferase 1)
- USP14 (ubiquitin specific peptidase 14)
- ONECUT3 (one cut homeobox 3)
- AHRR (aryl hydrocarbon receptor repressor)
- AMY1A (amylase alpha 1A)
- AMY1C (amylase alpha 1C)
- AMY1B (amylase alpha 1B)
- LGALS7B (galectin 7B)
- NBPF8 (NBPF member 8)
- FSHR (follicle stimulating hormone receptor)
- GAST (gastrin)
- HTRA3 (HtrA serine peptidase 3)
- IFI30 (IFI30 lysosomal thiol reductase)
- CAND2 (cullin associated and neddylation dissociated 2 (putative))
- LGALS7 (galectin 7)
- AFP (alpha fetoprotein)
- SP3 (Sp3 transcription factor)
- KRT4 (keratin 4)
- LONP1 (lon peptidase 1, mitochondrial)
- MYEF2 (myelin expression factor 2)
- CACNA1B (calcium voltage-gated channel subunit alpha1 B)
- ALPI (alkaline phosphatase, intestinal)
- HTRA2 (HtrA serine peptidase 2)
- PALB2 (partner and localizer of BRCA2)
- KRT10 (keratin 10)
- JUP (junction plakoglobin)
- GSS (glutathione synthetase)
- NBPF10 (NBPF member 10)
- GNRHR (gonadotropin releasing hormone receptor)
- CYP19A1 (cytochrome P450 family 19 subfamily A member 1)
- CEACAM6 (CEA cell adhesion molecule 6)
- ALPP (alkaline phosphatase, placental)
- ALPG (alkaline phosphatase, germ cell)
- ALPL (alkaline phosphatase, biomineralization associated)
- TNFRSF10B (TNF receptor superfamily member 10b)
- MAPK1 (mitogen-activated protein kinase 1)
- TAGLN (transgelin)
- COL4A5 (collagen type IV alpha 5 chain)
- HTRA1 (HtrA serine peptidase 1)
- CSH1 (chorionic somatomammotropin hormone 1)
- BCL2 (BCL2 apoptosis regulator)
- CSH2 (chorionic somatomammotropin hormone 2)
- BIRC5 (baculoviral IAP repeat containing 5)
- ABO (ABO, alpha 1-3-N-acetylgalactosaminyltransferase and alpha 1-3-galactosyltransferase)
- IVL (involucrin)
- NANOG (Nanog homeobox)
- CASP3 (caspase 3)
- LYZ (lysozyme)
- MGP (matrix Gla protein)
- MUC1 (mucin 1, cell surface associated)
- FTH1 (ferritin heavy chain 1)
- FTL (ferritin light chain)
- ESR2 (estrogen receptor 2)
- THY1 (Thy-1 cell surface antigen)
